Organism: Homo sapiens
Source: ChEA3, ENCODE ChIP-seq library
Content: genes bound by the factor in one ENCODE ChIP-seq experiment

Putative targets (2427):
RPIA, ALAD, RPL10L, CT45A1, ARAP2, ABCA17P, LMBR1L, CIDEB, SEC62, ZC3H10, CXCL3, HECTD2, PCDHGB7, TMED3, XYLB, FGFBP2, FTSJ3, GRK2, METTL2A, CNNM4, QDPR, WWC3, NSMCE4A, MFAP3L, NOC3L,
ELOB, SRGAP1, CNKSR1, RWDD4, GATAD1, RADIL, TPST1, UBOX5, GUK1, MAST3, GSTA1, UBE2Z, ULK3, STXBP3, AP1S3, SNAR-H, NHLRC1, MAPK14, BAHD1, FBXO6, CPSF1, DGCR6, CTPS1, SLC35D3, TONSL,
DCC, ATXN3, FCHO2, DESI2, ADAMTS17, JMY, TRIP4, NLE1, TMEM208, FAM86B1, SNAR-F, C2CD4A, SMAD3, P4HA3, PISD, AXDND1, ARIH2, CASP3, ARIH1, FAM133B, PPP1CB, FASN, ERO1A, PRSS50, SH3GL1,
LPGAT1, LRRC59, PGAM1, SRSF10, PIR, PHF24, PSMD11, PDE8A, LRRC8C, ALDH7A1, NEXMIF, TMEM92, RND3, FAM225B, GBA1, HOOK2, ITGA6, KCNC1, SSRP1, FHIP2A, CCDC7, B4GALNT1, FAM110B, MECR, HERPUD2,
PRAC1, MIR4515, B3GALNT2, MZT2B, TGM2, MARVELD2, RGS20, GK5, PTK2, FAM50B, FLOT2, COMMD8, SUGT1P3, SPRY4, CNOT7, IL6ST, SNX10, PRSS23, CUX1, PIGO, TMX4, P3H3, CASP2, RPRML, CERCAM,
PSMD3, RAD21L1, ALDH5A1, TICAM1, WNT9B, PREP, POLR3B, ARSA, CACNB2, KIAA0040, PSMD9, SRSF4, BBS10, TRAM1, OGT, RWDD3, BACE1, GLIPR1L1, PRSS12, ELMOD2, ASAH1, IRF5, PARP3, WWP1, CKAP4,
GLIPR1L2, TSC2, ELOVL7, SAT1, GRM1, ECHDC2, GFM1, ACO1, ATM, CT45A3, ANKS6, POLR2H, CCN1, HAUS7, ARL4C, DAPK3, RNF208, TTTY21, AKAP5, PCDHGA11, SLC25A44, FXN, ZNF417, RAB32, MICU3,
RDX, PPIF, LOH12CR2, ITPR1, RAB1A, FAM171A2, TMEM179B, GGT7, FAM111A, U2AF1, IDH3G, NEMF, MGAT4C, ZNF618, SNAR-G1, NOP10, SMARCD1, DOC2B, TRAF6, GTSE1, CA13, APBB2, RXRA, EXPH5, ATN1,
ZCCHC9, GALNT4, BPGM, NDST3, RNF39, DIRAS2, OR2L13, FAM53B, AGAP2-AS1, SLC25A5-AS1, RNF215, ZNF346, ECE2, MAPK1IP1L, ST3GAL5, FAM224B, ENPP4, HYCC1, POLR2D, COQ10A, IARS1, SCO2, SLC25A36, TOR2A, GEM,
RMDN1, CALB2, TMBIM6, MAP7, STEAP2, ANTKMT, PLEKHF2, NAE1, TBC1D19, PDZD9, TFAM, ITGB3, BTBD6, TBC1D20, STAG2, CHST13, ATXN7L1, PSMB7, SNAR-I, TTC33, GPX8, OSBPL6, CYP4V2, ZNF385A, ZNF620,
CPNE2, BEND3, RSL24D1, CHST11, MTMR6, VPS37A, MIR22, COL6A4P1, PPP1R9A, ARHGEF18, CDC14B, ACER2, SLC35E2B, GYG1, MAT2A, FAM226B, PLAGL2, RIF1, RBMY1A1, SPPL3, RSPH3, EP300, ATL3, NDUFB7, PLCB3,
SF3A3, RNF43, TMEM18, AGAP2, PODNL1, KCTD6, NUDT22, LRRTM3, RPL36A-HNRNPH2, ST6GALNAC2, CARM1, ANK3, MRPS34, NT5DC3, NIP7, KCTD7, NRG2, GYG2P1, CUL5, RPS3A, PINK1, GTF2I, MIR520C, GADD45G, GORASP1,
KRI1, TMEM116, EHD2, SNORD124, SYN1, TIMCC, CMPK1, THAP2, MED23, OCIAD2, PCDHB8, FRMPD1, ONECUT1, TCTN3, TTTY9B, LINC00482, CHGB, MIR323B, YKT6, POLDIP3, ZNHIT6, IKZF3, PRKCG, RETREG2, ZDHHC3,
TBC1D14, ACP2, ARF6, NME1-NME2, TRA2B, GNPTAB, SPSB4, ZCCHC3, RPL22L1, ADAM22, FAM3C, MIF4GD, NOXA1, CCL4, CD8A, FZD3, SUFU, APCDD1, EXOSC6, MAP4K2, SNRNP40, TEAD3, ZDHHC5, SEC23A, PLPP3,
KIF4A, RGS7BP, TMEM132A, KBTBD2, PRKAB2, DRAM1, ZNF781, DENND4B, MIR1281, SGCZ, SMARCC2, LRWD1, RPS28, CCDC88A, LRRC4C, TTYH2, TMEM65, PGAM5, TCHP, TBC1D9B, MDM2, TIPARP-AS1, LINC00475, CALHM5, PCDHA12,
ABCD4, SYS1, SVIL, ERMN, EHD3, RNF224, GPR176, STARD3, NCOA4, DDX55, TPTE2P1, STYK1, PSAPL1, GPRIN1, TMBIM1, UNC79, PPM1F, PHKA1, SHTN1, CREB3L4, KIAA1328, PIGC, R3HCC1, KIF20B, SULF2,
FMR1NB, HPD, KIAA1549, FBXL7, SCAI, SPATA31D1, GLTP, COA5, EML1, PIERCE2, APBB1, ATP6V0E2, HSD17B6, CEP104, SLC27A2, MAPKBP1, CHD9, FGF13, ECD, NUDT3, DGAT2, MFHAS1, ATP6V1G1, AANAT, RALGAPA1,
NRTN, CTAG1B, NFE2L3, ALG3, ISL1, NR2C1, DPP8, XPR1, CSNK1G2, ANTXR1, IL17RC, GAA, POM121, SNORA11D, FAM66B, BICRA, SLC25A4, HES6, PPFIA1, SOS1, PCDHB18P, MIR1184-3, RANBP9, DUSP11, TACR1,
DCAF17, SH3RF1, PARD6G, SARAF, PRKAG1, ULK4P1, GGA2, SNORD115-47, MIR449C, C2CD3, CYP4F24P, RTN4R, WRNIP1, NAT10, DHRS7, POU2F1, SESN1, PHKG1, PRRC2C, CA5B, PPA2, BNIP1, ABHD1, TMC7, CYB561D1,
NDUFA7, PCDHA8, ZNF503, HEATR5A, WDR19, PSMB4, OAF, PLPP6, ZSWIM7, SGCE, MRGPRF, NUDT4, TUBB4A, KY, COX7B, ALG13, SELENOM, ZNF582, GNB1L, TTTY21B, ADPRS, CES3, SYCE3, CCDC69, PRPF18,
POFUT3, RPS19, DBNDD1, IRAK4, CORO2B, RASGRP1, RPS15, MYO5A, NCKAP1, KDM3B, PRAMEF11, SLC2A11, TBX1, GNPDA1, RBPJL, GAB1, GDE1, SPINK2, CCDC74A, ATP6V0B, MAP4K5, CAD, PTGS2, AHCYL1, CCZ1B,
MRPS33, SECISBP2L, MYO9A, KANK4, MAGEB1, KCTD12, TNR, PYROXD1, KRTAP9-2, MORF4L2, CGNL1, KCNJ11, SEMA3E, RAI1, SLC37A4, TLE3, GSTA2, NADK2, TK1, GSS, RBM10, PCDHGC3, GMEB1, TMTC4, GH1,
RBM17, UBE2Q2P1, ANKRD18DP, ANKRD13D, TAFA4, CD274, ADGRG3, F2R, OXR1, CLU, DRC2, ATP9B, EPN2, MYCBP, ZNF282, ANXA2P2, CARS2, PDLIM1, LRRC20, PTGER1, PCNX1, PIP5K1C, NBN, LAMB2, AGO1,
RRP8, PRIMPOL, PHLDA1, TLR6, CABP1, EEF2KMT, OTUD4, TPD52L1, RPS10, HTT-AS, PCGF6, DET1, TOX4, GYS1, RAB3IP, PGLYRP4, GRIN3B, N4BP2, CCDC59, NUP43, BIRC3, TYSND1, ZBED11, SETBP1, NUMB,
ADRA2C, PPM1J, NEK5, FAM131C, ACYP2, FLRT3, ERCC6, SKIL, SLC9A4, GPRC5A, FRMD6-AS1, WIPF2, ILF2, E2F6, RPL36, SOCS4, ZNF211, PRKCQ, CDK5RAP3, ARHGDIA, HRAS, FAM224A, LMTK2, SGPL1, SLC44A3,
ZFP36L1, LINC00466, CC2D1A, SREBF2, TSFM, STAU2, ARL2-SNX15, SLC66A3, KLHL29, GSTZ1, ACTR3C, EMID1, PALM2AKAP2, MIS18BP1, MTIF2, DDX47, PPIB, PRR7, POFUT1, CELF5, MYC, H2AZ2, GAMT, DIP2B, NMUR1,
PCDHB7, IFT38, ZNG1B, IL15RA, EID2, TAF12, PTPN13, N4BP1, CREG2, GPR160, LRRTM4, POLR2J2, DDOST, PARL, MAU2, DDAH2, HBEGF, COL8A2, CXXC5, LINC00891, VTI1A, CELF1, FBXO46, KIFBP, MINDY2,
API5, SRM, KRTCAP2, AQR, MIR663A, KLHL18, NSUN5P1, MARS1, LRRC8C-DT, NR4A3, SSBP1, CADM1, TRIM33, SMTNL2, WSCD2, KIFAP3, MAN2A1, MIR4521, MRPL38, CSRNP2, HM13, UBFD1, VCF2, RAB14, TRPC4AP,
H4C15, CEP135, AKAP7, DDX6, GPCPD1, COXFA4L2, ZNF232, SLC5A1, ARG2, NIPSNAP2, OMA1, USP4, BTC, SDF2L1, ZNG1F, EIF2S1, CISD3, LUC7L2, ZNF702P, ZXDA, DCLRE1B, GPAT4, CGB1, DOCK11, PCSK5,
TMEM105, FZD4, CEP120, PCDHGA12, TSEN54, RAB6A, MARCHF7, USP25, MIPEP, USPL1, PRKCA, DPH7, APOO, AHI1-DT, SMCP, GPKOW, DTX2, OGFRL1, ZFX, IMPDH2, TM2D3, CDK5R1, MED4, KRTCAP3, RNF123,
CCDC92, RAD51D, SLC30A1, TBX21, ROMO1, PRSS48, GNG10, CCDC142, ITGB4, COG3, NOL7, APBA3, GDPD1, GALNT10, FAM27C, HNRNPUL1, MARCHF8, PCDHA4, PRICKLE3, TAF1C, BMP2K, CCDC74B, ADD2, NETO2, CUTA,
CRTC3, SACK1D, KRT6B, MS4A15, HTR7, KCNIP4, RUSC2, GEMIN4, PLXNB3, RAI14, ASB6, EIF4A3, EIF3CL, GAB2, STX3, REXO2, GTF2E2, EBLN3P, SPOCD1, PCDHA7, PKIG, MIR1323, TLR1, SNORA17A, ARB2A,
TMED11P, ZNF114, KCTD17, PLOD3, PHC3, PERP, BCL2L14, SEMA3G, GCHFR, EID2B, SLC25A48, STIP1, SNORD61, PDSS2, ABHD8, MYO5B, LMBRD1, HERC2P9, INTS6L, FGFR4, TM7SF3, BCAR3, RNF144A, EIF3G, PLCL1,
UBR2, ZNF341, TINF2, CEMIP2, RRP1B, SSBP4, DPP9, PROM2, DEF8, SNORD1C, EME2, GPRASP3, EDN1, BRWD3, SLC5A10, MIR636, MAP2, ZNF649, ANAPC2, COX6A1, UQCRC1, MRPL34, PITRM1, EPDR1, MBNL3,
ZNF674, HIF1AN, BTBD18, CLUHP3, DAB2, H2AC19, ANKFY1, TUFM, NIT1, PKNOX2, PUS7L, PRSS30P, DOC2GP, ITGA10, MYLIP, IRAK1, ANXA5, RBMY1D, DHX34, CAB39L, ELAC1, CAB39, STOML1, SIRT1, ZRANB2,
ITPRID2, QRFP, NF2, GJB6, ZNF843, OSBP2, ZNF219, ACBD5, TMT1B, GREB1L, DHRS11, CCDC88C, CACNG7, C1QBP, ZBTB39, VPS8, RHOT1, GSTA4, SHC4, NDUFAB1, HECW2, MERTK, SCN4B, SPTSSB, CAMTA2,
HADHA, ROR2, ARHGAP27, SMPD3, CAMLG, KLF4, FIBCD1, PCNA, WFDC10A, MRPS35, ANKRD46, IL10RA, ALOXE3, ASNSD1, PCDHB13, FXR2, TAMM41, HOXC10, DMAP1, TRIB3, ZNF607, AMFR, RIPK4, GMPS, ANOS1,
GJC3, CD99P1, KLHL3, SPATA2L, DAZAP2, ALPL, FAM161B, RPL38, SNX7, GTF2H2, VPS26A, NDUFB10, KDELR3, METTL5, UNC13B, PPP2CB, DENND5A, FRG1, NSUN5P2, ZNF589, CCDC6, SLC29A3, TAF1D, CGRRF1, CCND1,
FAM86C2P, GUSBP1, SCN2A, RGMB, ULBP1, SLC38A5, CASP7, AFMID, CPEB3, HTT, DYNLL1, ZNF488, USP15, CRBN, SGTA, SELL, TBL2, PKN2, HOTAIRM1, LXN, GLG1, IFI35, ZNF846, NDST2, EXD3,
SULT2B1, VEZT, RABGGTA, SRD5A3, FBXO41, TTC7B, KHK, CHMP6, ATAD2B, BDH2, ARL4A, EPOR, RAB25, CFAP251, TTC13, ATG7, NIPAL2, MATN4, TTC5, SH3PXD2A, UBE2Q2, COG8, MIR718, CDKN2A, CRISPLD2,
TLR5, APLN, GALNT12, AADAT, MIF, ZDHHC18, ELMO1, PRCP, BRF1, PIGH, TRPT1, LYPD6B, BTBD1, PTPRG, EOMES, KITLG, MLNR, CCDC83, PTPRM, GRPR, IPO9, B3GALT4, CSK, GMFB, PAFAH2,
EEF1A2, SRGAP3, SILC1, SLC61A1, TAFA2, MTG1, STEAP1, THOC5, TIAM1, CDKN3, RPL7L1, FNTB, TRMT2A, TEN1-CDK3, KHDC1, DENND6B, ACAD10, H6PD, CNNM3, PPIP5K1, ITM2C, MB, ZCCHC4, MEAF6, SLIT3,
GUCY2EP, PTPRK, SNHG11, ALG5, PIAS2, CCDC149, CREM, STAG1, FAM66E, SP4, HSPH1, CBS, EIF1B, SCRN2, AP4E1, H4C12, UTP6, ASB8, ZNF266, PCDHA1, FAM43A, DDX20, JADE2, RINT1, ADCYAP1,
NOP14, SLC16A9, UBAC1, PAK6, CASK, SCAMP1, REV1, LATS2, ALG10, ZDHHC6, HS3ST3B1, NTHL1, NABP2, ABCD2, SCAF11, CREB1, NDUFA6, ZBTB8A, ZNF814, SNHG20, CIAO3, PCDHA2, DENND3, MAPK8IP3, FAM86DP,
SEMA3C, BCRP2, NRARP, SEC14L1, DECR1, ZNF559-ZNF177, FBXL9P, DRP2, HOXC8, RRP1, TWSG1, AKAP1, CAPN1, MIR509-2, RPL5, HNRNPK, DUSP12, ATP5ME, STK32A, FAM199X, ABHD15, LINC00240, MAP3K20, ILK, DMAC2,
GPR156, MAP3K12, OSGEPL1, NOMO2, SNX16, GAS2L1, CORO1C, ZNF280C, CRYBB2P1, HEXIM2, MED26, LAMA3, TGFBI, RPL10A, PF4, RBM15B, PCDHGB2, PTP4A2, SHROOM1, RPS17, PINX1, RAB11A, MNS1, TMEM272, INTS1,
ADCK5, EXD1, CDC42SE1, PSMG3-AS1, CBLC, CREB3, MIR509-3, CCDC144CP, KCNT1, SNORD50A, MTHFD1L, SH3BP4, RPS23, ALCAM, AP2A2, ECI1, SFXN4, ZNF786, ANKRD10, HLCS, SYNM, PCDHA13, CT45A6, PDS5B, B3GLCT,
EPHA1, BRD7, DTWD2, USP42, NEDD4, WDR27, ABCA15P, RPL11, ZNF611, LPIN1, IFI27L2, RSBN1L, AQP3, SLC16A1, ENDOD1, TP53BP2, ZNF202, F5, DGKD, SLITRK6, KIF22, EEPD1, FAM124A, RCAN2, KCNF1,
CPAP, MICU2, WDR41, BCL7C, KCNA4, FDX1, COMMD2, GRK4, CDC73, MAN1A1, TMSB10, ADPGK, SERGEF, PLSCR3, MIR4500HG, DRG2, POLR1F, NCOA3, UBL7, ATG10, METAP1, TLL2, ARF4, PPT1, FANCA,
CATSPERD, KRTAP12-2, CLOCK, SV2B, EIF2D, TRAPPC5, MIR592, NPPC, RHOT2, CCBE1, PELI1, NECAB3, CLGN, IL12A, KCNQ1, CIRBP-AS1, RIGI, SPRYD4, ZNF468, FLNA, SLC30A4, FHIP2B, FAM149B1, REEP5, ZC3H7B,
TMEM120A, PRDM1, SNX3, PXYLP1, SIRT4, MCIDAS, ATP7A, FGD6, NCEH1, IBA57, ZC3H7A, NKRF, BOLA3-DT, SLC22A17, RNF214, BICDL3P, ULK4P2, SEPTIN7P9, ATP12A, GIMAP2, PTPN18, SCAF8, MMAA, RBPJ, MYH7B,
ALX4, CCDC144BP, AK5, AP3M2, NKTR, RIMBP3B, WDR31, LIX1, SMPD4, KIZ, UBE2O, UBXN4, KLHL42, ABR, NDUFB3, CYRIB, SLC7A6, PDE3B, ISM1, HS1BP3, TMEM170A, FANCG, DNAJC11, SRF, EXTL3,
CCDC127, RUNX1T1, SDC1, TDRKH, IGF1, SRRM3, ENOX1, BTBD17, MICAL1, RBM48, TMEM106C, SLC48A1, ZNF783, RAB18, MOB1B, IFNL2, LINC00473, ZNF593, ASNS, PIP4P2, JAK2, AHI1, C2CD5, ZNF883, EML3,
KCTD8, L3MBTL1, UBE2L6, NDP, DHFR, DNM1, PARP1, CLYBL, CDS2, MRPL39, PCGEM1, INPP5E, MMP10, ARPC3, RDH13, PLK3, DYNC1I1, TCP10L2, FSCN1, NSG2, YDJC, MYO18A, FASTKD5, RSAD1, UBQLN2,
UQCRQ, SNX13, SDHAP3, MOB3A, ATP11C, FBLN1, ANKRD2, RNF7, IZUMO4, VPS13C, MRPL42, MORC4, PRR14, UBQLN4, KLHL2, MTERF1, KAT2B, ZNF77, RBMY1E, MRPL12, DNMBP, MIR138-1, BORCS5, DNMT3B, RPL24,
TBX6, LPIN3, MYCL, CT45A5, LRRC14, CCDC63, RHOC, ABCA2, ZSCAN21, NOMO3, MCFD2, PHF7, FBXO4, GAPVD1, LHFPL5, IL11RA, TADA1, CBLN2, FLNB, FAM201A, ARPP19, H4C14, ZNF594, ZNF268, PCDH15,
OVCA2, NIT2, YLPM1, ZNF34, PDZD11, DCAF10, NME1, EEF2K, HINT3, RBBP6, IL1RAP, ZNF326, BACE2, ARHGAP22, FSTL4, CETN4P, PRKCH, ALKBH5, ABTB2, PAIP2, TMEM52, FADS2, NMB, WDHD1, WWOX,
METTL2B, FAM27B, ZNRF2, ITGA1, PRDX5, ACOT13, ZNF829, MARCHF3, DHX8, CLDN11, FBXO34, PRDX4, OLFML2A, ASAP3, ESAM, INKA2, GALNT14, USP2, OS9, IRAK2, DDX18, MTDH, MCM3AP-AS1, RFFL, ANKRD63,
SPATA20, MIR1184-1, DPYSL3, SETD1A, CFAP58, SLC25A38, MYH10, MGRN1, EIF2B4, RP9P, FANCI, IVNS1ABP, VSIG1, FAM66A, BAMBI, EIF1B-AS1, AP4B1, GALNT11, CMTR2, NKIRAS1, RAB15, PIGF, MCF2L-AS1, EIF4E2, CDC42BPG,
BTBD3, PEBP1, ANKRD44, AGFG1, ERLIN2, KIF9, ADSS2, ARHGEF16, NIPBL, TOMM22, CSPP1, ANKRD36, OSBPL3, MYO1D, TSPAN6, SLC9A8, ZBBX, MIR330, ANKRD17, NOL11, AACS, LYPD6, CLDN1, ERMP1, CDKN2B-AS1,
ESR1, CATSPERG, TUT4, IER2, SLC39A1, EXT2, SRP9, LRRC15, STAM2, LCN10, RNF216P1, SCNN1G, PALM3, FXYD7, CLMN, INTS3, MOB3B, RPLP0, ANO6, MARCHF5, PRR16, FRMD3, FRA10AC1, BNIP3L, ESS2,
MYO1B, FAM76A, WDR70, DNAJC5, POLM, PIGU, COMTD1, TEX261, TSLIG3C, P4HA1, IGBP1, ERICH1, GCH1, GTF2IRD2, MAP2K1, RAPGEF3, ABCA3, SRSF8, MFSD6L, SLC16A14, SCARNA2, GLOD5, SYNGR1, NRF1, PDRG1,
COBLL1, MAMLD1, EMC2, FLT3LG, RNF150, BCL2L1, MNMIP1, MRPS30, WNT5A, PIK3IP1, TMEM134, ITPK1, SOX13, EP400, NFS1, KRTAP10-5, PPP1CA, GOLM2, HSF2, FZD8, HMGB3P1, KDELR1, GPR37, EXOSC3, CIB2,
MIR517B, PBLD, VPS37D, KAT6B, CHAC1, HEBP2, PXN, MORC1, TMC4, CMTM4, SCAP, FOXK1, P2RY2, GDF6, SRSF3, AMIGO3, ATP6V1D, PAF1, SVIP, ZSCAN23, VIRMA, MTFMT, LPAR3, MRPL1, THAP8,
ZBTB33, HYAL3, VPS36, ZNF3, NOL9, VOPP1, CCPG1, MAP3K5, PCDH8, FXR1, SOCS2, OXTR, POLR2C, ARL2, HAUS5, ZNF221, VEGFC, ANKRD20A5P, POLR2J4, TCERG1, HSDL2, MIR3622A, NFASC, DEFB123, REPS1,
HOMER1, ZNF555, DOCK6, GTF2F1, PYGO2, CBR4, RAB24, SNORD100, BBS5, ROR1, SLC31A2, INTS5, CENPV, ST6GALNAC5, SNX19, BLTP3A, FGF9, SLC13A5, GUSBP4, TRAF4, PSMC3IP, RGPD5, CAPN13, POLE, KAT5,
ZNF767P, LSM11, UBTD2, CCDC87, DYNC2H1, TMEM184A, PSMA1, ITPR2, TYRO3, HMSD, MZT2A, HYCC2, P2RX4, IFT46, TMEM255B, NBEAL2, GRAMD1C, GTF2IRD2B, PHTF2, XTBD1, PDE4A, MIR1247, CLUL1, RBM47, CEBPB,
LAMTOR1, TOMM6, CPE, RPL23AP82, FRMD4B, PRELID1, ZNF398, RAB2B, PHAX, CHRFAM7A, KANK1, NDUFB11, ADGRL1, SNRPE, ATOX1, TAB1, SPANXN2, ETS2, INPP5F, ARV1, GPSM1, ZNF256, LIMK2, DHRS13, ATP6V1G2,
NDUFV1, PTPN9, MT1DP, FAM66C, GPBP1, UBE3D, CHD1L, HYOU1, RCC2, NOB1, SORL1, DVL1, MBD2, RGPD6, PEX5L, UBA6-DT, TTC28, AMDHD1, TMEM47, SYT7, IRF1, HEG1, SLC46A2, FAM226A, ADRA2A,
YTHDC2, SH3BGRL3, SUSD4, RBMXL2, SPRYD7, INSYN2B, BECN1, GTF2H2C_2, PCCB, DNLZ, COQ2, TTLL4, JRK, RTN1, POLR3E, CAMK2D, RFK, PAX1, CCDC90B, SLC9A5, RPS20, HUNK, PEX1, NFKBIA, PIGW,
OTUD3, ZNF697, CNTNAP3B, ZFAND4, MIR130A, FBXO42, KHDRBS3, DENR, HYKK, IMP4, ANO3, ZNF554, ASF1A, FSD1L, ULK2, RERG, COX15, PEG10, H4C5, OPA1, MKNK2, TALDO1, GPR174, ARHGEF2, BUD13,
PCMTD2, MBTPS2, PCDHA6, SMOC2, NCOR1, BAK1, ERCC5, CDCA8, ZNF785, YTHDF2, ENDOG, STRBP, UBR7, COG2, CLTB, DBIL5P, EFHD1, TJP2, PNMA6B, RMDN3, TBC1D2B, P4HTM, GDF15, SPAST, HINT1,
AARS2, OCRL, ANKH, NTRK2, MRPL58, MICALL1, ACVR2B, SMYD3, RPS10-NUDT3, RPP14, SPEF1, ALKBH2, ACKR3, ZNF691, ZNF462, FYN, FA2H, GATA6, GGNBP1, TMEM150C, MIR1322, MALL, RPL36A, NXPH3, FUCA1,
RUBCNL, ZNF28, MIR4787, TMBIM4, GATB, MAP3K15, SYNJ2, SCARA5, RNF216, INO80D, KCNJ6, TTC21A, NGFR, RP9, VPS13D, NMT2, MIR3939, FITM2, SNX14, NANP, NXN, FNDC1, SCGB1D2, AURKAIP1, RGPD8,
KCTD18, NUDT4B, CTR9, ZNF627, PLEKHJ1, ZNF354B, ZC4H2, MTMR9, COQ10B, TUBGCP5, PHF19, MAP4K4, EI24, PRPF6, RPS4X, PPARG, SAAL1, MAGED4B, HIBCH, TMEM221, TSSK6, ZNF621, EARS2, LRRC42, SUPT5H,
ODAD3, DRAP1, MND1, NUP50, TLN1, PDGFD, FCSK, SH3GLB1, TEN1, NIPAL3, NBPF10, PSMG3, RELT, NOTUM, CEBPA, AXIN1, ULK4P3, POLR2J, IRAG1-AS1, BOLA3, RNF220, GDPD2, ATP6V0D1, ANKRD52, SLC19A1,
ARHGAP29, UNC50, MIR2277, PARK7, PKN3, ARHGAP44, MAPK1, STARD10, FAM225A, SCO1, CDCA7, EPHB1, TOM1L1, MED12L, MCMBP, TUBB2A, EIF4EBP3, ATP5MK, RASGEF1C, MAPT, MRPS6, PSMD6, MPZL2, CD24, IPO13,
GXYLT2, POLR2J3, FAM86B2, VASH1, C1QL4, LIN7B, GRIK4, KLHL15, POMT2, PRKAG2, EXOG, ZNF324, CDC27, FARP1, RAB19, RBM19, PPARD, IFITM2, DDX46, FAF2, BSCL2, NEURL2, PCDHA3, UBAP2, SETDB1,
INPP4A, WARS2, DGAT1, ADAP1, LMO1, CDK20, PSD3, RSF1, C1R, CDC25B, TCP11L1, PFDN2, RPP40, PCDHAC1, SLC36A1, SEPTIN2, DIRC3, SNORD111B, MIR155, XRN2, TPH2, SPR, KLHL27, EIF3C, SIPA1,
SMPDL3B, TDRD7, ROM1, ARFGEF2, TRIB2, SH3GL2, SEMA5B, SRSF9, MACC1, ZNF416, DOCK4, MACROH2A2, SMIM10L2B, ARSK, TP53I11, RNF146, GNPDA2, PCDHB5, TMOD4, SNAI1, CHRNA7, SPACA5, LNX1, JADE1, ADGRF3,
KLHDC2, DCTN1, NCOA5, PRDM4, MAML2, FADS1, EDAR, GUCY1B1, GGACT, CHAC2, HCG25, MRPL17, MAP2K7, NUDT16L1, TPGS2, TMEM51, SLC25A22, CLPB, IL6R, HTR1E, TSPAN17, SCN3A, MDP1, HACL1, KIF21A,
SNHG7, AFF1, PLCXD2, EXT1, SNORD50B, HS3ST1, PABPC4, SLC12A8, SGPP1, PKP4, MIR1915, MRPL23, SPOCK1, ALDH2, ZSCAN22, ZBTB45, TOMM7, MAT2B, CREBBP, PCP4, EIF3D, NUDT14, TNFRSF11A, PRAME, BRWD1,
GTF2H2B, FAM47E-STBD1, SRXN1, SLC19A2, GTF2H2C, BARX2, ZFC3H1, ANKRD39, LRRC71, RUBCN, DFFB, PSMD8, HCG11, SKIC3, SEMA6A, NUS1, NOMO1, TOMM20L, COL12A1, TRIM37, EDEM2, MYO19, YME1L1, EIF4E1B, GTPBP10,
ANP32B, SLC60A2, MAN2A2, MLLT11, TSIX, MRPS2, MIR3188, SETDB2, UTP3, PRDX3, KCNN2, ADCY1, CDK17, SOCS5, LDB1, MEAK7, QSER1, BIRC2, COX8C, SHISA6, TIPRL, ADORA2B, CALCOCO2, CRKL, CCZ1,
NFU1, PDS5A, SLC26A6, SNX18, RPL26L1, PXDC1, TADA2B, CHCHD5, PIN1, MICAL3, CHDH, AAAS, B4GALT7, NXPH1, GTPBP4, GPRC5B, SLC14A2, ADAM17, ABCE1, GFER, TWF1, ATG16L1, HSF2BP, ELAPOR2, ELMO3,
MIR4645, FBXW5, APBA1, RGS9, SFI1, ZNF337, PANK2, TCN1, SPATA31C1, CPNE4, TLCD1, PELI2, PRPF40B, GSTA5, ERP29, CD82, CCR1, SLC30A5, KLF10, FRS3, NPY1R, TRIOBP, HADHB, SNAPC5, PRKAA1,
RSPO2, NELFB, KCNK5, ENOSF1, RBM45, SNAR-G2, NAA20, SPG11, STK4, TOLLIP, NECAP2, DAGLA, PFDN4, SPEF2, TIGD4, SPC24, DOP1A, WDR18, RNPEPL1, XKR8, DPY19L1, ZNF638, MYL12B, DTD1, DNMT3A,
SLC35B2, TRAPPC11, MRM3, PREX2, TMEM44, ELL, HIC1, PCDHB2, ABLIM3, MTNR1A, PDCL3, C1RL, NUDT17, GRIN2C, MIR4683, PTPRE, LTBP3, RPGR, ARMC5, CXADR, ZNF354A, GNAS, C1S, COL6A2, ANKRD6,
HDDC3, ZNF148, KIAA1191, TIMM8B, RNF141, VPS18, USP20, TNFRSF10A, IRF9, SSNA1, KIAA0232, GPC3, USP51, MPPED2, RRAGB, RAB12, TMCO6, ADAMTSL5, RUFY2, BCAS4, WRAP73, MRM1, KCNH1, NMU, NEURL3,
LIMS1, MIMS1, CGB2, PPP6C, PCDHB12, GLOD4, EPB41L2, SAE1, CILK1, CCL23, FAM86EP, HOMER3, RNU4ATAC, TNFRSF21, SEMA3F, MELTF-AS1, TBC1D25, RBMY1B, EHD1, SORCS2, PCDHGA2, TUBBP5, NCKIPSD, TTPAL, NDUFAF4,
TLR10, BOLL, BNC2, NDRG1, RAB11FIP2, ARL8B, FAM66D, ABHD6, EIF5B, DECR2, SYS1-DBNDD2, GALT, HBQ1, PNMA6A, CWF19L2, TMEM41B, NAAA, CRLF3, MYL6, ERI1, PAK1, GYG2, MFSD11, YWHAH, TMEM131L,
FRG1BP, HAX1, SAGE1, GPR37L1, DYNLT2B, HSPA4L, WNK1, ANXA7, PCDHGA7, FAM162A, MIR22HG, RUFY4, UTP25, MIEN1, UNC5B, SYN3, SHB, ODAD1, STAMBPL1, MCM10, CTNND2, IQGAP2, BLOC1S2, GRIN3A, AGTR2,
GOSR1, MELTF, PLEKHA8P1, BOD1L1, ESRP1, SLC25A51, SPDEF, TBL3, BATF2, PDCD11, ZNF502, PALM, SBDS, PMPCB, PAXBP1, SLTM, TMED8, DEF6, SNORD32A, EEF1AKMT2, FIBP, SACK1H, RARS1, ZNF568, FOXO1,
RPRM, SCG2, STARD7, MYLK, CD80, MET, RNF2, ODAD4, SYNE2, RMI1, IFRD2, NFKBIL1, EPRS1, CEP57L1, HCN3, MEST, ELOVL2, PXK, RERE, FAM8A1, PPP4R2, RRS1, PTPRS, FOXM1, ANKRD20A11P,
TLCD5, SLC13A2, HSBP1L1, TRPS1, ATMIN, AFDN, EML5, RWDD1, TMPRSS2, SLC25A15, SNX17, ZNF212, PARM1, THOC2, ANKRD31, UTP23, CT62, CDC37L1, MTCH2, RIMS1, ZNHIT1, HSD3B7, HSPA2, CNIH1, SNCB,
PCDHB10, SPIRE2, MYSM1, AVPR1A, PTPRU, LRRC52, CDR2L, COIL, MMP17, SPECC1, MIR100HG, LGMN, PLEKHF1, NOM1, DUSP4, ZNF425, CASD1, MAST1, PTGES2, CASP10, NAA80, H3C2, ABCC10, CLDN6, MUS81,
SYNRG, VPS4A, DSP, HSD17B11, SNRPD1, AREG, SLC25A37, PCTP, ZFP64, ZNF746, SH3KBP1, VPS13A, CNEP1R1, MIR1184-2, HYDIN, NLRX1, SLC6A17, MIR4323, NCBP2, TAF1B, ATG16L2, MARVELD3, STEAP1B, GOT2, TRIM47,
MREG, CXCL2

Experiment (factor, cell type, genome): CTCF LNCAPCLONEFGC HG19
